# regulation of nuclease activity

Organism: Homo sapiens
Source: Harmonizome dataset GO Biological Process Annotations 2023
Set type: biological process
Association: gene-biological process associations from curated gene annotations
Measurement: association by literature curation

Any process that modulates the frequency, rate or extent of nuclease activity, the hydrolysis of ester linkages within nucleic acids. (Gene Ontology, GO_0032069)

Genes (7):
- HMGB2 (high mobility group box 2)
- NEIL1 (nei like DNA glycosylase 1)
- OAS1 (2'-5'-oligoadenylate synthetase 1)
- OAS2 (2'-5'-oligoadenylate synthetase 2)
- OAS3 (2'-5'-oligoadenylate synthetase 3)
- OASL (2'-5'-oligoadenylate synthetase like)
- PDE3A (phosphodiesterase 3A)

Link: http://amigo.geneontology.org/amigo/term/GO_0032069
